Gene-disease associations from all sources, text mining included, DisGeNET
Organism: Homo sapiens
Each line gives the genes, then the name.

DNMT3A -> Supraventricular tachycardia with an accessory connection mediated pathway
DCDC2 -> Surface dyslexia
SFTPB -> Surfactant Metabolism Dysfunction, Pulmonary, 1
ABCA3 -> Surfactant Metabolism Dysfunction, Pulmonary, 3
CSF2RA, CSF2 -> Surfactant Metabolism Dysfunction, Pulmonary, 4
HMGCR -> Surgical Wound Dehiscence
TGFB1, TNF -> Surrogate mother (family issue)
PLXNA2, TNF -> Susac Syndrome
RMRP -> Susceptibility to chickenpox
MAPKAPK3 -> Susceptibility to tuberculosis
ACR -> Suspected inflammatory arthritis
CRYBB2, NHS, SEC23A, BFSP2, GJA8 -> Sutural cataract
BCHE -> Suxamethonium sensitivity
CRP, NT5E -> Swallowing painful
SERPING1 -> Swallowing symptoms
SACS -> Swan neck-like deformities of the fingers
TP63, EN1, HRAS, KRT19 -> Sweat Gland Neoplasms
MMP2, OCRL, PSMB4, PSMB8, PSMB9 -> Swelling of finger
ADM -> Swelling of limb
TRPS1 -> Swelling of proximal interphalangeal joints
GH1, IGF1 -> Swelling of skeletal muscle
CXADR, CD55 -> Swine Vesicular Disease
PLD2 -> Swine influenza
FERMT1 -> Symblepharon
PDE8B -> Symmetric lesions of the basal ganglia
LMNB1 -> Symmetric peripheral demyelination
NF1 -> Symmetric spinal nerve root neurofibromas
GCDH -> Symmetrical progressive peripheral demyelination
MSX2, ALX4 -> Symmetrical, oval parietal bone defects
CRYGD, SDHC, SMUG1 -> Sympathetic paraganglioma
BHLHA9 -> Symphalangism affecting the phalanges of the hallux
TFAP2B -> Symphalangism of the 5th finger
NOG, FGF9, GDF5 -> Symphalangism-brachydactyly syndrome
SCN1A, CACNB4, CHRNA7, JRK, GABRB3 -> Symptomatic Generalized Epilepsy
RPGRIP1 -> Symptomatic Nystagmus
ERBB4, NRG1, TYRO3, CAMSAP2 -> Symptomatic epilepsy
CRP, CYHR1 -> Symptomatic irreversible pulpitis
CACNA1A -> Symptomatic torsion dystonia
CCND1 -> Synchronous Bilateral Breast Carcinoma
CAT, ELANE -> Synchysis scintillans
